Organism: Gallus gallus
Source: Gene Ontology annotations
Aspect: biological process
Evidence codes: IBA biological aspect of ancestor; IEA electronic annotation

Genes annotated directly (1):
- A0A8V0YZH6: involved in, IEA; IBA

Genes annotated directly: involved in, IEA (8):
- CD34 (CD34 molecule)
- HDAC7 (histone deacetylase 7)
- HOMER2 (homer scaffolding protein 2)
- LAPTM5 (lysosomal protein transmembrane 5)
- NAV3 (neuron navigator 3)
- PTPRC (protein tyrosine phosphatase, receptor type C)
- TBX21 (T-box transcription factor 21)
- TNFAIP3 (TNF alpha induced protein 3)

GO term: negative regulation of interleukin-2 production
Any process that stops, prevents, or reduces the frequency, rate, or extent of interleukin-2 production.
Identifier: GO:0032703
Synonyms: down regulation of interleukin-2 production; down-regulation of interleukin-2 production; downregulation of interleukin-2 production; negative regulation of IL-2 production
Parent terms: is a negative regulation of cytokine production; is a regulation of interleukin-2 production
Regulates: negatively regulates interleukin-2 production
